15466177-Figure4
Homo sapiens, Harmonizome dataset GeneSigDB Published Gene Signatures

Study: PMID:15466177
Link: http://genesigdb.org/genesigdb/signaturedetail.jsp?signatureId=15466177-Figure4
Set type: PubMedID
Association: gene-PubMedID associations by PubMedID of publication reporting gene signature
Measurement: association by data aggregation

Genes (14):
SOX6 PRSS3 CNR1 DLK1 KLRC2 CD44 DIRAS3 JPH1 ROBO2 SLIT3 MYCN ARC BEND4 BTBD3
